Organism: Homo sapiens
Source: Enrichr library GO Biological Process 2026
Set type: genes annotated to a Gene Ontology biological process
Resource: http://www.geneontology.org/

Genes (220):
GNG4, CAPRIN2, PHB1, PML, S100A9, DCBLD2, BRCA1, TGFB1, MSX1, AGTR1, ING4, NRG1, PTPRJ, SPOCK1, RBBP7, CCDC85B, LAMTOR1, RAB33B, LTBP4, CSNK2A3, EI24, YAP1, HSPA1B, ACVR1B, EIF4G2,
BMP10, ST7L, CDKN1B, FAM107A, DERL2, ROS1, IL2, ING1, CDKN2AIP, SERTAD2, CDKN2A, DNAJB2, MLST8, PAK5, PSMD10, CHPT1, IL17RA, MAPKAP1, NET1, RPS6KA3, DACT3, CAMK2D, EXOSC4, BMPR2, SH3BP4,
BRAT1, MINAR1, RICTOR, SMARCA4, WFDC1, TSPYL2, TMEM196, NPR1, HPN, ENO1, INHBA, MMP14, FRZB, TCHP, PRSS2, HRG, DCUN1D3, LAMTOR2, INO80, NPPB, EIF4G1, CRK, HDGFL2, NCBP1, NDRG3,
DDX3X, EBAG9, SCGB3A1, CDC42, ITCH, OSGIN2, TFRC, CRLF3, ADAM17, EXOSC9, PAPPA2, URI1, NAIF1, PTCH2, VGLL4, BST2, DCSTAMP, TNC, DDX49, FHL1, CISH, JADE1, PRKCQ, CEP43, TGFB2,
IL17B, AKT1, ATAD3A, SDCBP, PSRC1, ENPP1, PRR5, SPHK1, MTOR, SFRP1, MUC12, PAK4, PRDM11, TP53, SESN2, CIB1, HYAL1, BTG1, MFSD2A, RASGRP2, H3-3A, TMEM97, LGI1, SPHK2, ING5,
BLTP1, INS, IP6K2, EPHX2, SOX17, ADAM10, BCL2, SLIT2, NUBP1, ZNF639, BCAR1, CYP27B1, TEAD1, PPT1, CSNK2A1, BAP1, SOCS2, HNF4A, SIPA1, ESR2, ARMC12, IL17RB, ACVRL1, H3-5, OGFR,
TAOK2, NRG3, ACSL4, MELTF, ZC3H12D, TAF9B, CGRRF1, SLC25A33, SMAD3, RPS6KA1, DNPH1, OSGIN1, S100A8, RTN4, CCAR2, SMAD4, ADAM15, RERG, SMARCA2, KAT7, PPP1R9B, MTPN, MEAF6, GDF2, CREB3,
RACK1, MYL2, STK11, AGTR2, TRAF3IP2, NME6, AGT, HSPA1A, RPTOR, BCL6, SUPV3L1, ARHGEF11, HEMK2, MAD2L2, TRIM32, ERBB2, CDKN1A, CDKN2D, KIF14, SLC44A4, DCUN1D5, XBP1, PABIR1, HYAL2, FBP1,
TGFBR1, WT1, CDK11A, KLHL22, CCN3, SLIT3, SFRP2, EGFR, CDKN2C, AKAP6, CDK11B, CXCL16, EGLN2, TP53TG5, MT3, GJA1, EXOSC2, CEACAM1, RB1, SERTAD3

Gene list: Regulation of Cell Growth (GO:0001558)
